SLC transporter disorders
Homo sapiens, miEAA, miRPathDB Reactome mature

microRNAs (6):
- hsa-miR-3663-3p
- hsa-miR-652-3p
- hsa-miR-423-3p
- hsa-miR-6508-5p
- hsa-miR-376a-2-5p
- hsa-miR-8067
